Organism: Homo sapiens
Source: miEAA, miRTarBase mature

microRNAs (32):
- hsa-miR-1253
- hsa-miR-149-5p
- hsa-miR-18a-3p
- hsa-miR-197-3p
- hsa-miR-23a-3p
- hsa-miR-3202
- hsa-miR-328-3p
- hsa-miR-3915
- hsa-miR-3928-3p
- hsa-miR-423-5p
- hsa-miR-4274
- hsa-miR-4476
- hsa-miR-4519
- hsa-miR-4710
- hsa-miR-4787-5p
- hsa-miR-484
- hsa-miR-5197-5p
- hsa-miR-5680
- hsa-miR-615-3p
- hsa-miR-6750-5p
- hsa-miR-6752-5p
- hsa-miR-6822-5p
- hsa-miR-6842-5p
- hsa-miR-6876-5p
- hsa-miR-7110-5p
- hsa-miR-744-5p
- hsa-miR-7515
- hsa-miR-760
- hsa-miR-877-3p
- hsa-miR-92a-3p
- hsa-miR-92b-3p
- hsa-miR-99b-3p

microRNA set: FKBP4
